# negative regulation of photoreceptor cell differentiation (GO:0046533)

Organism: Rattus norvegicus
Source: miEAA, GO Annotations indirect mature

microRNAs (3):
rno-miR-101a-3p rno-miR-34a-3p rno-miR-34a-5p
